GO term: dihydropteroate synthase activity
Species: Dictyostelium discoideum
Database: Gene Ontology annotations
Description: Catalysis of the reaction: 2-amino-4-hydroxy-6-hydroxymethyl-7,8-dihydropteridine diphosphate + 4-aminobenzoate = diphosphate + dihydropteroate.
Identifier: GO:0004156
Parent terms: is a transferase activity, transferring alkyl or aryl (other than methyl) groups
Aspect: molecular function
Evidence codes: IBA biological aspect of ancestor; IEA electronic annotation

Genes annotated directly (1):
- fol1 (dihydro-6-hydroxymethylpterin pyrophosphokinase): enables, IEA; IBA
